alpha-ketoglutarate transmembrane transporter activity
Gallus gallus, Gene Ontology annotations

Enables the transfer of alpha-ketoglutarate from one side of a membrane to the other. Alpha-ketoglutarate (or oxoglutarate) is a compound with important roles in carbohydrate and amino acid metabolism, especially in transamination reactions and as a component of the TCA cycle.

Identifier: GO:0015139
Synonyms: 2-oxoglutarate transporter activity
Parent terms: is a dicarboxylic acid transmembrane transporter activity
Aspect: molecular function
Evidence codes: IBA biological aspect of ancestor; IEA electronic annotation

Genes annotated directly (3):
- SLC13A2 (solute carrier family 13 member 2): enables, IBA; IEA
- SLC22A7 (solute carrier family 22 member 7): enables, IEA
- SLC25A21 (solute carrier family 25 member 21): enables, IEA
